PMC9051098-42003 2022 3340 MOESM7 ESM.xlsx-Enrichr MSigDB-H - YWT-Up-Genes
Homo sapiens, Enrichr library Rummagene signatures

Study: PMC9051098
Set type: gene sets mined from supplementary tables of open-access papers
Resource: https://rummagene.com/

Labelled up (16):
NHERF1, MPO, TMED2, TOP2A, PTGR1, PRG2, PLAC8, OXA1L, ANXA1, UBA2, LGALS1, RPN1, WAS, SERPINB5, F13A1, DNTT
